Organism: Homo sapiens
Source: Enrichr library lncHUB lncRNA Co-Expression
Set type: genes whose expression correlates most with the named gene across public RNA-seq samples
Resource: https://amp.pharm.mssm.edu/lnchub/

Genes (100):
ACCSL, AFAP1L2, ALX1, ANKRD53, ARMCX2, ASB11, C10orf90, C12orf76, C16orf96, C22orf39, CA14, CABLES1, CAPN3, CCDC140, CITED1, CLCN7, CPQ, CRYGN, DET1, ECRG4, ENTREP1, EPM2A, EXTL1, FAM53B, FBXO7,
FRMD3, GAPDHS, GIPC3, HDAC5, HHEX, HIRA, HSPB2, HSPB2-C11orf52, ID4, INPP5K, ITGA9, KAT5, KCNG2, KLHL30, LGI3, LNP1, LRMDA, LRRN4CL, LURAP1, LYRM9, MLANA, MPV17, MRPS6, MTCH1, MXRA7,
MYLIP, NANOS1, NAV2, NUDT3, PAX3, PAX8, PBXIP1, PDE8B, PIN4, PKNOX2, PLPP3, PNMA3, PNMA6A, PRTG, PTPRM, RASGRP3, RILPL1, RING1, RNF146, RTTN, RXRG, S100A13, SGCD, SLC25A29, SLC26A4,
SLC27A1, SLC5A3, SNHG32, SNTA1, SNX1, SORT1, SOX1, SOX10, ST6GAL2, STK32A, TBC1D16, TECPR2, TG, TMEM200C, TRAK2, TSHR, TSPAN10, TYRP1, USP51, VPS11, VSTM4, WDR86, WTIP, ZC3H10, ZSCAN26

Gene set: LINC00310
